Organism: Homo sapiens
Source: Human Phenotype Ontology gene annotations

Genes with this phenotype in their diseases (20):
- ACTL6B (actin like 6B): intellectual developmental disorder with severe speech and ambulation defects (OMIM:618470, 1/10)
- GTF3C3 (general transcription factor IIIC subunit 3): neurodevelopmental disorder with dysmorphic facies, brain anomalies, and seizures (OMIM:621201, 1/12)
- IFT57 (intraflagellar transport 57): orofaciodigital syndrome 18 (OMIM:617927)
- KCNMA1 (potassium calcium-activated channel subfamily M alpha 1): Liang-Wang syndrome (OMIM:618729, 1/3)
- ATRX (ATRX chromatin remodeler): alpha-thalassemia/impaired intellectual development syndrome, X-linked (OMIM:301040, 1/1)
- KDM6B (lysine demethylase 6B): neurodevelopmental disorder with coarse facies and mild distal skeletal abnormalities (OMIM:618505, 1/1)
- KDM5C (lysine demethylase 5C): intellectual developmental disorder, X-linked, syndromic, Claes-Jensen type (OMIM:300534, 6/22)
- ARSK (arylsulfatase family member K): mucopolysaccharidosis, type 10 (OMIM:619698, 1/4)
- UBE3B (ubiquitin protein ligase E3B): oculocerebrofacial syndrome, Kaufman type (OMIM:244450)
- CHSY1 (chondroitin sulfate synthase 1): temtamy preaxial brachydactyly syndrome (OMIM:605282)
- MGAT2 (alpha-1,6-mannosyl-glycoprotein 2-beta-N-acetylglucosaminyltransferase): MGAT2-congenital disorder of glycosylation (OMIM:212066)
- SMC5 (structural maintenance of chromosomes 5): Atelis syndrome 2 (OMIM:620185, 1/4)
- FEM1B (fem-1 homolog B): neurodevelopmental disorder with behavioral, ear, and skeletal abnormalities (OMIM:621263, 1/5)
- RDH11 (retinol dehydrogenase 11): Retinitis pigmentosa-juvenile cataract-short stature-intellectual disability syndrome (ORPHA:436245, frequent)
- NHS (NHS actin remodeling regulator): Nance-Horan syndrome (OMIM:302350); Nance-Horan syndrome (ORPHA:627, occasional)
- PRKACA (protein kinase cAMP-activated catalytic subunit alpha): cardioacrofacial dysplasia 1 (OMIM:619142, 1/3)
- LRRC7 (leucine rich repeat containing 7): autosomal dominant intellectual developmental disorder 77 (OMIM:621415, 1/17)
- PACS1 (phosphofurin acidic cluster sorting protein 1): Schuurs-Hoeijmakers syndrome (ORPHA:329224, occasional); Schuurs-Hoeijmakers syndrome (OMIM:615009)
- NAA80 (N-alpha-acetyltransferase 80, NatH catalytic subunit): auroneurodental syndrome (OMIM:620830, 1/2)
- TCF12 (transcription factor 12): hypogonadotropic hypogonadism 26 with or without anosmia (OMIM:619718, 3/13)

Further genes annotated to more specific terms (11):
HMGB3, STAG1, GATAD2B, HRAS, DNMT3A, TUBGCP2, FREM1, ALX3, RNF2, ABCC9, ANKRD11

Phenotype: Diastema
Increased space between two adjacent teeth in the same dental arch.
Identifier: HP:0000699
Synonyms: Dental diastasis; Dental diastema; Diastasis of the teeth; Diastema of the teeth; Gap between teeth
Parent terms: is a Tooth malposition
Child terms with annotated genes: Widely-spaced incisors (13)
